protein sumoylation (GO:0016925)
Caenorhabditis elegans, WormEnrichr library GO Biological Process GeneRIF Predicted zscore

Set type: genes predicted for the term from their co-expression with genes already linked to it

Genes (200):
adr-1 afd-1 ain-2 alg-2 ani-1 arrd-1 arrd-4 asd-1 atf-6 attf-2 atz-1 bath-9 baz-2 bet-2 C05D9.7 C06E1.1 C08F1.10 C16H3.3 C35E7.5 C39B5.2 C40A11.4 C52B9.8 cam-1 capg-1 cav-1
cbp-1 cdc-14 cdc-25.2 cdl-1 cdt-1 cec-8 ced-11 ced-4 ced-9 ceh-20 ceh-27 ceh-36 ceh-58 ceh-86 cfz-2 chd-3 chd-7 chdp-1 cht-1 citk-1 clec-266 cls-3 cnt-2 coh-1 cyd-1
cyk-4 daf-1 ddr-2 die-1 dpff-1 dpy-21 dpy-22 dpy-26 dpy-27 E02D9.1 ebax-1 EEED8.15 efn-4 egl-27 elof-1 elt-1 emb-5 epc-1 epg-7 eya-1 F09C8.2 F12F6.1 F13C5.2 F20C5.6 F31A3.5
F33E2.5 F44F1.6 F46H5.4 F48F7.6 F53B3.5 F53G2.1 F53H1.4 F54D5.5 F59C12.3 fbxc-40 fbxc-51 flcn-1 fox-1 gei-4 gid-1 hcp-6 hel-1 hil-2 hil-3 his-24 his-72 hlh-14 hlh-2 hmg-1.1 hmg-1.2
hmg-11 hmp-1 hrpa-1 hrpr-1 htz-1 igcm-3 igcm-4 inx-2 inx-3 jhdm-1 jmjd-2 K04B12.2 K10C3.4 kal-1 knl-2 lbp-1 ldb-1 let-418 let-526 lgl-1 lin-66 lron-11 lsy-12 lsy-2 lsy-22
mab-20 mbk-2 mec-8 mel-11 mig-13 mig-2 mig-38 mix-1 mls-2 mnp-1 nfyb-1 nono-1 nova-1 nra-3 nrd-1 nurf-1 panl-3 pbrm-1 pha-4 pig-1 pis-1 pkn-1 pola-1 pqn-21 pxd-1
R11G1.7 rabr-1 sam-4 sax-3 sdn-1 set-16 sex-1 skr-21 sor-1 spat-3 spdl-1 spig-12 sto-1 sup-26 sur-2 swan-1 swan-2 swsn-1 swsn-3 swsn-4 swsn-7 swsn-9 syd-2 sys-1 T09B4.5
T23C6.4 T24B8.3 T26C12.3 tam-1 tol-1 top-1 top-2 tres-1 tsp-21 ubc-3 unc-84 vab-1 wnk-1 wrm-1 Y42H9AR.4 Y49A10A.2 Y82E9BR.17 zip-7 ZK1053.4 ZK484.3 ZK512.1 ztf-18 ztf-29 ztf-3 ztf-6
